Organism: Rattus norvegicus
Source: Gene Ontology annotations
Aspect: molecular function
Evidence codes: IBA biological aspect of ancestor; IEA electronic annotation; ISO sequence orthology; ISS sequence or structural similarity

Genes annotated directly (5):
- Nudt8 (nudix hydrolase 8): enables, IEA; ISO
- Fitm1 (fat storage-inducing transmembrane protein 1): enables, IEA
- Nudt7 (nudix hydrolase 7): enables, IEA; IBA; ISO
- Nudt19 (nudix hydrolase 19): enables, IEA; ISS; ISO
- Fitm2 (fat storage-inducing transmembrane protein 2): enables, IEA; IBA; ISO

GO term: coenzyme A diphosphatase activity
Catalysis of the reaction: an acyl-coenzyme A or its derivatives + H2O = adenosine 3',5'-bisphosphate + an acyl-4'-phosphopantetheine + 2 H+. This reaction can also use coenzyme A as a substrate.
Identifier: GO:0010945
Parent terms: is a pyrophosphatase activity
